# NR1H3

Organism: Homo sapiens
Source: miEAA, NPInter mature

microRNAs (4):
hsa-miR-365b-3p, hsa-miR-365a-3p, hsa-miR-155-3p, hsa-miR-876-5p
